# obstructive sleep apnea

Organism: Xenopus laevis
Source: Alliance of Genome Resources disease annotations
Evidence codes: IEA electronic annotation

A sleep apnea that is characterized by repeated collapse and obstruction of the upper airway during sleep, which results in reduced airflow (hypopnea) or complete airflow cessation (apnea), oxygen desaturation, and arousals from sleep.

Associated genes (75):
- app.L (amyloid beta precursor protein L homeolog): marker via orthology, IEA based on APP (Hsa)
- crp.2.S (C-reactive protein, pentraxin-related, gene 2 S homeolog): implicated via orthology, IEA based on CRP (Hsa)
- mmp9.2.S (matrix metallopeptidase 9 gene 2 S homeolog): implicated via orthology, IEA based on MMP9 (Hsa) | marker via orthology, IEA based on MMP9 (Hsa)
- tardbp.L (TAR DNA binding protein L homeolog): marker via orthology, IEA based on TARDBP (Hsa)
- pla2g7.L (phospholipase A2 group VII L homeolog): marker via orthology, IEA based on PLA2G7 (Hsa)
- serpine1.S (serpin peptidase inhibitor, clade E (nexin, plasminogen activator inhibitor type 1), member 1 S homeolog): marker via orthology, IEA based on SERPINE1 (Hsa)
- mmp9.2.L (matrix metallopeptidase 9 gene 2 L homeolog): marker via orthology, IEA based on MMP9 (Hsa) | implicated via orthology, IEA based on MMP9 (Hsa)
- rela.S (RELA proto-oncogene, NF-kB subunit S homeolog): marker via orthology, IEA based on RELA (Hsa)
- ptgs2.S (prostaglandin-endoperoxide synthase 2S homeolog): marker via orthology, IEA based on PTGS2 (Hsa)
- rela.L (RELA proto-oncogene, NF-kB subunit L homeolog): marker via orthology, IEA based on RELA (Hsa)
- bdnf.S (brain-derived neurotrophic factor S homeolog): implicated via orthology, IEA based on BDNF (Hsa)
- lepr.S (leptin receptor S homeolog): implicated via orthology, IEA based on LEPR (Hsa)
- ghrh.L (growth hormone releasing hormone L homeolog): marker via orthology, IEA based on GHRH (Hsa)
- mmp9.S (matrix metallopeptidase 9 gene 1 S homeolog): implicated via orthology, IEA based on MMP9 (Hsa) | marker via orthology, IEA based on MMP9 (Hsa)
- crp.L (C-reactive protein, pentraxin-related L homeolog): implicated via orthology, IEA based on CRP (Hsa)
- il1b.L (interleukin 1 beta L homeolog): marker via orthology, IEA based on IL1B (Hsa)
- tnf.L (tumor necrosis factor L homeolog): marker via orthology, IEA based on TNF (Hsa) | implicated via orthology, IEA based on TNF (Hsa)
- nr3c1.L (nuclear receptor subfamily 3 group C member 1 L homeolog): marker via orthology, IEA based on NR3C1 (Hsa)
- tnfrsf1a.S (TNF receptor superfamily member 1A S homeolog): marker via orthology, IEA based on TNFRSF1A (Hsa)
- ctss.S (cathepsin S S homeolog): marker via orthology, IEA based on CTSS (Hsa)
- il6.S (interleukin 6 S homeolog): marker via orthology, IEA based on IL6 (Hsa)
- sftpb.L (surfactant, pulmonary-associated protein B L homeolog): marker via orthology, IEA based on SFTPB (Hsa)
- ccl5.S (chemokine (C-C motif) ligand 5 S homeolog): marker via orthology, IEA based on CCL5 (Hsa)
- ptgs2.L (prostaglandin-endoperoxide synthase 2 L homeolog): marker via orthology, IEA based on PTGS2 (Hsa)
- hcrt.S (hypocretin (orexin) neuropeptide precursor S homeolog): marker via orthology, IEA based on HCRT (Hsa)
- tnf.S (tumor necrosis factor S homeolog): implicated via orthology, IEA based on TNF (Hsa) | marker via orthology, IEA based on TNF (Hsa)
- ace.L (angiotensin I converting enzyme L homeolog): implicated via orthology, IEA based on ACE (Hsa)
- ednra.S (endothelin receptor type A S homeolog): implicated via orthology, IEA based on EDNRA (Hsa)
- crp.2.L (C-reactive protein, pentraxin-related, gene 2 L homeolog): implicated via orthology, IEA based on CRP (Hsa)
- lep.S (leptin S homeolog): marker via orthology, IEA based on LEP (Hsa)
- slc6a4l.S (solute carrier family 6 (neurotransmitter transporter), member 4 like S homeolog): implicated via orthology, IEA based on SLC6A4 (Hsa)
- nos3.L (nitric oxide synthase 3 L homeolog): marker via orthology, IEA based on NOS3 (Hsa) | implicated via orthology, IEA based on NOS3 (Hsa)
- adrb1.L (adrenoceptor beta 1 L homeolog): implicated via orthology, IEA based on ADRB1 (Hsa)
- il1b.S (interleukin 1 beta S homeolog): marker via orthology, IEA based on IL1B (Hsa)
- lep.L (leptin L homeolog): marker via orthology, IEA based on LEP (Hsa)
- app.S (amyloid beta precursor protein S homeolog): marker via orthology, IEA based on APP (Hsa)
- hmox1.S (heme oxygenase 1 S homeolog): marker via orthology, IEA based on HMOX1 (Hsa)
- tnfrsf1a.L (TNF receptor superfamily member 1A L homeolog): marker via orthology, IEA based on TNFRSF1A (Hsa)
- tardbp.S (TAR DNA binding protein S homeolog): marker via orthology, IEA based on TARDBP (Hsa)
- hmox1.L (heme oxygenase 1 L homeolog): marker via orthology, IEA based on HMOX1 (Hsa)
- nos2.S (nitric oxide synthase 2 S homeolog): marker via orthology, IEA based on NOS2 (Hsa)
- ptx3.S (pentraxin 3 S homeolog): marker via orthology, IEA based on PTX3 (Hsa)
- mapt.S (microtubule associated protein tau S homeolog): marker via orthology, IEA based on MAPT (Hsa)
- slc6a4.S (solute carrier family 6 (neurotransmitter transporter), member 4 S homeolog): implicated via orthology, IEA based on SLC6A4 (Hsa)
- gc.S (group-specific component (vitamin D binding protein) S homeolog): implicated via orthology, IEA based on GC (Hsa)
- slc6a4l.L (solute carrier family 6 (neurotransmitter transporter), member 4 like L homeolog): implicated via orthology, IEA based on SLC6A4 (Hsa)
- mapt.L (microtubule associated protein tau L homeolog): marker via orthology, IEA based on MAPT (Hsa)
- cysltr1.S (cysteinyl leukotriene receptor 1 S homeolog): marker via orthology, IEA based on CYSLTR1 (Hsa)
- vdr.L (vitamin D receptor L homeolog): implicated via orthology, IEA based on VDR (Hsa)
- nr3c1.S (nuclear receptor subfamily 3 group C member 1 S homeolog): marker via orthology, IEA based on NR3C1 (Hsa)
- edn1.L (endothelin 1 L homeolog): implicated via orthology, IEA based on EDN1 (Hsa)
- ctss.L (cathepsin S L homeolog): marker via orthology, IEA based on CTSS (Hsa)
- adrb1.S (adrenoceptor beta 1 S homeolog): implicated via orthology, IEA based on ADRB1 (Hsa)
- lepr.L (leptin receptor L homeolog): implicated via orthology, IEA based on LEPR (Hsa)
- serpine1.L (serpin peptidase inhibitor, clade E (nexin, plasminogen activator inhibitor type 1), member 1 L homeolog): marker via orthology, IEA based on SERPINE1 (Hsa)
- ednra.L (endothelin receptor type A L homeolog): implicated via orthology, IEA based on EDNRA (Hsa)
- ngf.L (nerve growth factor L homeolog): marker via orthology, IEA based on NGF (Hsa)
- ptx3.L (pentraxin 3 L homeolog): marker via orthology, IEA based on PTX3 (Hsa)
- vdr.S (vitamin D receptor S homeolog): implicated via orthology, IEA based on VDR (Hsa)
- ltc4s.2.L (leukotriene C4 synthase, gene 2 L homeolog): marker via orthology, IEA based on LTC4S (Hsa)
- sftpb.S (surfactant, pulmonary-associated protein B S homeolog): marker via orthology, IEA based on SFTPB (Hsa)
- edn1.S (endothelin 1 S homeolog): implicated via orthology, IEA based on EDN1 (Hsa)
- cyba.S (cytochrome b-245 alpha polypeptide S homeolog): marker via orthology, IEA based on CYBA (Hsa)
- crp.4.L (C-reactive protein, pentraxin-related, gene 4 L homeolog): implicated via orthology, IEA based on CRP (Hsa)
- bdnf.L (brain-derived neurotrophic factor L homeolog): implicated via orthology, IEA based on BDNF (Hsa)
- ntrk1.L (neurotrophic receptor tyrosine kinase 1 L homeolog): marker via orthology, IEA based on NTRK1 (Hsa)
- ccl5.L (chemokine (C-C motif) ligand 5 L homeolog): marker via orthology, IEA based on CCL5 (Hsa)
- ntrk1.S (neurotrophic receptor tyrosine kinase 1 S homeolog): marker via orthology, IEA based on NTRK1 (Hsa)
- nos2.L (nitric oxide synthase 2 L homeolog): marker via orthology, IEA based on NOS2 (Hsa)
- slc6a4.L (solute carrier family 6 (neurotransmitter transporter), member 4 L homeolog): implicated via orthology, IEA based on SLC6A4 (Hsa)
- cysltr1.L (cysteinyl leukotriene receptor 1 L homeolog): marker via orthology, IEA based on CYSLTR1 (Hsa)
- ngf.S (nerve growth factor S homeolog): marker via orthology, IEA based on NGF (Hsa)
- hcrt.L (hypocretin (orexin) neuropeptide precursor L homeolog): marker via orthology, IEA based on HCRT (Hsa)
- cyba.L (cytochrome b-245 alpha polypeptide L homeolog): marker via orthology, IEA based on CYBA (Hsa)
- il6.L (interleukin 6 L homeolog): marker via orthology, IEA based on IL6 (Hsa)

Identifier: DOID:0050848
Synonyms: obstructive sleep apneas; obstructive sleep apnea syndrome; OSAHS; Sleep Apnea Hypopnea Syndrome; upper airway resistance sleep apnea syndrome
Parent terms: is a sleep apnea
